# gamma-delta T cell lineage commitment

Organism: Sus scrofa
Source: Gene Ontology annotations
Aspect: biological process
Evidence codes: IBA biological aspect of ancestor

The process in which a pro-T cell becomes committed to becoming a gamma-delta T cell.

Genes annotated directly (1):
- SCART1 (scavenger receptor family member expressed on T cells 1): involved in, IBA

Identifier: GO:0002365
Synonyms: gamma-delta T lymphocyte lineage commitment; gamma-delta T-cell lineage commitment; gamma-delta T-lymphocyte lineage commitment
Parent terms: is a T cell lineage commitment; part of gamma-delta T cell differentiation
